Transcription factor: HOXA11 (homeobox A11)
Species: Homo sapiens
Database: ChEA3 tissue library, heart
Content: genes co-expressed with the factor in samples of this tissue

Co-expressed genes (300):
RP11-334L9.1, AMER2, MIA2, RPL23AP75, FAM227B, CALHM4, WNT4, TRPM8, MCHR1, NMUR2, KRT8P21, TESK2, DRC1, GPR32, KRT8P37, GOLM2P1, RP11-146F11.3, RP11-359P18.7, OR2T3, OR5M7P, RP11-209D20.2, KRT8P13, VN1R64P, OR2T34, HDGFL1,
MUCL1, OR10G9, KRT8P34, KRT83, FKBP1C, AC009120.8, SLC25A1P1, FAM170A, DBX1, AC018442.1, RP11-510M2.4, MARK2P17, SYCN, CYP4F22, FEN1P1, WDR87, RP11-578F21.4, KRT8P42, GLRA4, COL6A5, GPR88, RP11-482L11.1, RP4-673D20.3, HSPA8P5, KRT8P50,
RP11-713H12.2, FAM186B, RGSL1, GP1BA, ZNF239, BANK1, RPSAP52, NWD1, BSN, PACC1, ESPNL, OSM, SLC7A4, SPATA33, SH2D4B, OPRK1, ADAMTS7P3, RBP5, CHRNB2, ELMOD1, CYP27C1, FPR2, SORCS2, SLC13A3, SLC6A20,
ADAMTS17, TAGAP, RTN4RL2, SLAMF6, SEC14L4, ABHD1, C7orf25, HTN1, TRPV3, FOXD1, RGL4, SLC10A6, TTLL11, SLC14A2, TTLL10, ZNF177, DHRS2, NFKBID, TLCD3B, PTPN6, DNALI1, SNX20, F2, TMEM218, ZNF596,
CTNNA2, SLC35D4, LBX2, CCHCR1, DPY19L2P3, ZNF350, STPG1, QTRT2, PABPC5, SLC35E2A, GMEB2, PTPRN2, GLB1L3, STK31, ZNF112, PPP1R1B, LRAT, MED19, NECTIN3, RPH3AL, SLC25A38, SYK, ZNF584, KXD1, ALOX5AP,
CUX2, GRID2, APBA1, HOMER2, RSKR, WDFY4, NCR3LG1, EPHB6, FIGNL2, CEP128, EVC2, NACAD, TRAPPC4, BIN2, IDH3B, NIF3L1, CYP4F29P, SALL4P5, MRPS5, PRKCD, LRRC8C, CHST14, THSD1, OLA1P3, AGPAT3,
MLLT3, APLF, WDR72, MAPK13, ZNF414, H4C1, ZMIZ2, LEO1, SLC25A25, STX11, KRT8P46, RIC3, UVRAG, TMEM200C, SPAG16, MC1R, KLHL29, PANK2, CFI, KBTBD6, CLEC16A, ZNF513, SLC11A2, CPT1C, NANOG,
PLPP2, EDC4, AC087499.5, HERC2P9, RSAD2, OSBP2, INTS7, DIP2A, CYP17A1, ERCC6, RPGR, GTPBP1, NFATC1, CDR2, MOB2, ELFN1, PKD1P6, MYBL1, IFIT2, ALG1L1P, RNF19B, TRAF4, FKBP1A, GTF2E2, CSK,
CACTIN, TARBP2, WRNIP1, CC2D2A, KIF3C, SNW1, GABBR2, CRLF3, WFDC1, EEF1E1, CCDC82, PCGF1, AFTPH, STAG3L2, NPTXR, DAPK3, TBCK, MTF1, LGI4, RIOX2, PLCB2, SCNM1, ZBTB46, FAR2P1, RASEF,
ADGRF1, RP11-5P22.1, SLC9A6, PPIAP25, CARD14, KEAP1, RGS2, SAMD9, RAB3D, FHOD1, ROCK1P1, STAB2, STAMBP, ADGRA3, NUP42, IKZF3, HCLS1, PRDM5, WRAP53, SNX14, C5AR1, KAT7, B4GALNT2, TRIM47, RAG2,
SMAD7, MEN1, CAPN10, TAP2, ZNF639, REXO1L6P, CYP3A5, NUP54, GOLGA6L4, C15orf61, PXK, NAB2, ACSM2B, ACSM2A, MYD88, ZDHHC18, ADH1A, MGST1, SEMA7A, PRSS3, SCARA3, AGBL4, SLC9A8, RASSF2, XAF1,
DTNA, KATNBL1, TTC6, ZNF671, RUBCN, DNAJC1, SLC6A9, MR1, IRX3, LAMC2, TMUB1, SCRN3, OPN4, FAM184A, TRIM22, FAIM2, DMWD, GCOM1, PTPRC, FEN1, GOLGA6C, DGKA, PRSS22, DYNC2I1, METTL22
